Organism: Xenopus laevis
Source: Alliance of Genome Resources disease annotations
Evidence codes: IEA electronic annotation

Associated genes (1):
- mks1.L: implicated via orthology, IEA based on MKS1 (Hsa)

Disease: Bardet-Biedl syndrome 13
A Bardet-Biedl syndrome that has material basis in compound heterozygous mutation in the MKS1 gene on chromosome 17q22.
Identifier: DOID:0110135
Synonyms: BBS13
Parent terms: is a Bardet-Biedl syndrome
